Organism: Homo sapiens
Source: Probes & Drugs

Targets (5):
- TYR (tyrosinase): biochemical pActivity 5.85; cellular pActivity 6.32
- PPO4: biochemical pActivity 5.6
- PPO2: biochemical pActivity 5.6
- PPO3: biochemical pActivity 5.6
- PPO1: biochemical pActivity 5.6

Compound: Isobutylamido thiazolyl resorcinol
